Organism: Homo sapiens
Source: Enrichr library Reactome 2022
Set type: genes taking part in a curated pathway
Resource: https://reactome.org/download-data

Genes (468):
DPP7, PTPRC, PSMD11, PLPPR3, SDCBP, ORM1, LILRA6, IQGAP2, LRRC7, SPTAN1, NPC2, CD59, CSNK2B, CRISPLD2, STOM, CAB39, CEP290, JUP, GSDMD, ARL8A, CR1, HMGB1, ELANE, LGALS3, ABCA13,
TARM1, MPO, GCA, HMOX2, CKAP4, OLR1, LTF, TCN1, KCMF1, B4GALT1, UNC13D, LYZ, SLC44A2, XRCC6, RCAN1, ITGAM, LAIR1, SLC2A5, RHOA, CD36, QSOX1, SRP14, PSMC2, PIGR, FTH1,
FCAR, PTPRJ, S100P, CLEC12A, ERP44, CXCR2, PSMD6, KRT1, TCIRG1, ALDH3B1, DYNC1LI1, HSPA6, CD53, ARSB, GMFG, GLB1, RAB18, RAP1B, SELL, APRT, AGL, CYB5R3, GOLGA7, PTX3, FRMPD3,
SFTPA2, ITGAL, ADGRE3, GM2A, PYGL, GALNS, NAPRT, AGPAT2, VPS35L, LOC112694756, TBC1D10C, RNASE2, FUCA1, CREG1, PLAC8, LAMP2, S100A8, SNAP29, PSMB1, C3, YPEL5, AZU1, CAPN1, COPB1, MMP9,
MMP12, MLEC, APAF1, TMT1A, VCP, S100A7, CXCL1, PSMD2, DYNLT1, PSMD14, TLR2, RNASE1, PGRMC1, CTSG, LRG1, CTSA, CANT1, TUBB4B, PKM, C3AR1, CRACR2A, CPPED1, TXNDC5, VAMP8, PAFAH1B2,
RAP2C, PFKL, CAND1, TIMP2, NCSTN, IRAG2, BIN2, PPIA, CHI3L1, MMP28, ACAA1, TSPAN14, PLAUR, DERA, RNASE3, PTPN6, SERPINA1, NIT2, DNAJC5, CD300A, CRISP3, MAN2B1, ACTR10, MCEMP1, PSMA5,
GUSB, ANO6, ARHGAP45, RNASET2, HSPA1A, GRN, SIRPB1, PLAU, PA2G4, TYROBP, HSPA8, ATP8B4, NFKB1, MAGT1, VAPA, DGAT1, SIGLEC14, CHAMP1, RAB5B, ASAH1, FCER1G, SCAMP1, PSMA2, PSMD12, OSCAR,
RAP1A, ATP6V1D, CD68, PSMD7, EPX, HSP90AB1, XRCC5, TMED7-TICAM2, ARMC8, PGAM4, IGF2R, FCN1, DDOST, PPY, ATP6V0C, FOLR3, PTGES2, CYFIP1, SERPINB6, ITGB2, B2M, FAF2, ITGAX, CLEC5A, STING1,
TMC6, SERPINB10, SVIP, RETN, CDC50A, ACTR2, RAB9B, RAB6A, TOLLIP, SERPINA3, S100A12, PECAM1, CHRNB4, NFASC, CXCR1, LAMTOR3, LOC124905743, NAT8, FPR2, PRDX5, LAMTOR2, AP2A2, GNS, BST2, APEH,
IQGAP1, RAB24, PTPRN2, GLIPR1, EEF1A1, HEBP2, PDXK, ATP8A1, ATAD3B, DBNL, SERPINB1, RAB27A, GLYAT, C5AR1, PSEN1, CST3, PPBP, PGM2, DLC1, RAP2B, PSMC3, SNAP23, PRSS2, GSN, ARHGAP9,
SERPINB3, HLA-A, PYCARD, ATP11B, TRAPPC1, VAT1, HLA-B, PLEKHO2, EGFL7, ADGRG3, MAPK14, COMMD9, PRSS3, ENPP4, CDK13, OLFM4, CPNE1, SLPI, TOM1, SNAP25, HGSNAT, MOSPD2, TRPM2, EEF2, GSTP1,
CTSS, LCN2, LPCAT1, CNN2, DYNC1H1, GYG1, DNASE1L1, DIAPH1, PSMD13, RAB5C, HSP90AA1, ORM2, CTSH, DSG1, ADA2, ANPEP, FGR, NRAS, TMBIM1, CEACAM1, CAP1, CEACAM8, TMEM179B, MMP8, RAB44,
DNAJC3, SLC11A1, IDH1, RAB3D, PRKCD, CCT2, A1BG, TUBB, MAPK1, QPCT, TNFAIP6, CALML5, CD93, CPNE3, PRKCSH, CD63, S100A9, S100A11, CMTM6, MGAM, FPR1, DYNLL1, GPR84, TINAGL1, BPI,
CTSB, DDX3X, CLEC4C, ATP11A, GNPDA1, NME2, PYGB, ATP6AP2, NBEAL2, PTAFR, ARSA, HOOK3, GAA, SIGLEC9, ACTR1B, ANXA2, RAB7A, CEACAM21, ACP3, CTSD, HVCN1, LILRB2, DSPP, NFAM1, MNDA,
HLA-C, DEFA4, BST1, COTL1, ALAD, RAB10, GGH, IST1, SURF4, FGL2, NCKAP1L, ALOX5, PTPRB, ARPC5, ATP6V0A1, DNAJC13, STK11IP, HPSE, LTA4H, CYBA, ADAM10, PIKFYVE, HSPA1B, COMMD3, NHLRC3,
ADAM8, TNFRSF1B, CD44, CYBB, CCT8, ITM2C, ATG7, SIRPA, DOK3, KCNAB2, KPNB1, AOC1, RAB14, ALDOC, CDA, PGM1, AMPD3, AGA, RAB37, TTR, AHSG, ACLY, FCGR2A, RHOF, FRK,
HEXB, CD33, PRTN3, PPIE, SLCO4C1, CFP, PKP1, UBR4, RAB3A, IMPDH2, CLEC4D, SLC15A4, LAMTOR1, NDUFA2, DEGS1, PDAP1, ROCK1, HUWE1, PGLYRP1, RHOG, MANBA, ITGAV, DOCK2, CD55, MGST1,
NDUFC2, SLC2A3, CTSZ, STK10, VCL, LILRA3, FTL, GDI2, SERPINB12, FLG2, SYNGR1, STBD1, PSMD3, SIGLEC5, CD47, PRDX4, ADGRE5, MS4A3, CYSTM1, TMEM63A, OSTF1, HRNR, PADI2, GHDC, ORMDL3,
CSTB, PRCP, PSMB7, CD177, DSN1, CD58, AP1M1, LAMP1, CHIT1, CEACAM6, VNN1, CTSC, FUCA2, AIFM2, RAB31, P2RX1, ILF2, SLC27A2

Gene list: Neutrophil Degranulation R-HSA-6798695
